# mmu-miR-1a-2-5p

Organism: Mus musculus
Source: DIANA-TarBase v9

Targets supported by HITS-CLIP (6):
- Pak4 (p21 (RAC1) activated kinase 4)
- Aifm1 (apoptosis-inducing factor, mitochondrion-associated 1)
- Fubp1 (far upstream element (FUSE) binding protein 1)
- Atp13a1 (ATPase type 13A1)
- Herc2 (HECT and RLD domain containing E3 ubiquitin protein ligase 2)
- Cmtm4 (CKLF-like MARVEL transmembrane domain containing 4)
